Robinow syndrome
Rattus norvegicus, Rat Genome Database disease ontology annotations

A syndrome characterized by mild to moderate short stature due to growth delays after birth, distinctive craniofacial abnormalities, skeletal malformations and genital abnormalities.

Identifier: DOID:0060254
Synonyms: acral dysostosis with facial and genital abnormalities; autosomal dominant Robinow syndrome; fetal face syndrome; mesomelic dwarfism-small genitalia syndrome; Robinow dwarfism; Robinow-Silverman-Smith syndrome
Parent terms: is a autosomal genetic disease; is a syndrome; is a Urogenital Abnormalities; is a Congenital Limb Deformities; is a Dwarfism; is a Craniofacial Abnormalities
Child terms with annotated genes: autosomal recessive Robinow syndrome (2); autosomal dominant Robinow syndrome 2 (4); autosomal dominant Robinow syndrome 1 (4); autosomal dominant Robinow syndrome 3 (2); autosomal recessive Robinow syndrome 2 (1)
Evidence codes: ISO sequence orthology; ISS sequence or structural similarity

Genes annotated directly (6):
- Dnaaf4 (dynein axonemal assembly factor 4): ISS from MouseDO
- Dvl3 (dishevelled segment polarity protein 3): ISO from CTD; ISO from ClinVar
- Fzd2 (frizzled class receptor 2): ISO from ClinVar PMID:29276006
- Dvl1 (dishevelled segment polarity protein 1): ISO from CTD; ISO from ClinVar PMID:25741868
- Wnt5a (Wnt family member 5A): ISO from CTD; ISO from ClinVar PMID:18414213; ISS from MouseDO
- Fgd1 (FYVE, RhoGEF and PH domain containing 1): ISO from ClinVar

Further genes annotated to more specific terms (4):
- Chn1 (chimerin 1)
- Prickle1 (prickle planar cell polarity protein 1)
- Ror2 (receptor tyrosine kinase-like orphan receptor 2)
- Nxn (nucleoredoxin)
